Structure: salivary gland imaginal ring
Species: Drosophila melanogaster
Database: Alliance of Genome Resources curated wild-type expression
Description: Ring of imaginal cells situated where the larval salivary glands join the salivary ducts, from which the adult salivary glands develop.
Identifier: FBbt:00001835
Parent terms: is a imaginal ring; is a ventral ectoderm derivative; part of embryonic/larval salivary gland

Genes expressed here (13):
- geminin (geminin): (wandering third instar larval stage, immunohistochemistry) PMID:18321983
- Hr3 (Hormone receptor 3): (prepupal stage P2, immunohistochemistry) PMID:9165123; (late third instar larval stage, immunohistochemistry) PMID:9165123; 1 more
- Plp (Pericentrin-like protein): (third instar larval stage, immunohistochemistry) PMID:25142462
- crb (crumbs): (third instar larval stage, immunohistochemistry) PMID:28306104
- lama (lamina ancestor): (early third instar larval stage, RNA in situ) PMID:16077094
- puc (puckered): (third instar larval stage, in situ reporter) PMID:12324941
- asl (asterless): (third instar larval stage, immunohistochemistry) PMID:25142462
- EcR (Ecdysone receptor): (prepupal stage, immunohistochemistry) PMID:8324824
- SecCl (Secretory chloride channel): (third instar larval stage, in situ reporter) PMID:27172217
- js (jiangshi): (third instar larval stage, in situ reporter) PMID:35595239
- for (foraging): (third instar larval stage, in situ reporter) PMID:30303018
- heca (headcase): (third instar larval stage, in situ reporter) PMID:8575315
- Apoltp (Apolipoprotein lipid transfer particle): (wandering third instar larval stage, immunohistochemistry) PMID:26121667
